nucleobase-containing small molecule metabolic process
Saccharomyces cerevisiae S288C, Gene Ontology annotations

The cellular chemical reactions and pathways involving a nucleobase-containing small molecule: a nucleobase, a nucleoside, or a nucleotide.

Identifier: GO:0055086
Synonyms: nucleobase, nucleoside and nucleotide metabolism
Parent terms: is a nucleobase-containing compound metabolic process; is a small molecule metabolic process
Child terms with annotated genes: nucleoside phosphate metabolic process (235); nucleobase metabolic process (34); nucleoside metabolic process (31); nucleobase-containing small molecule biosynthetic process (15); nucleobase-containing small molecule catabolic process (7)
Aspect: biological process
Evidence codes: IEA electronic annotation

Genes annotated directly: involved in, IEA (4):
CDD1, ADO1, ADE3, ADE57

Further genes annotated to more specific terms (250):
PFK2, HMG1, YFT2, SIS2, HNT1, URA7, APA2, MET14, CYR1, TDH2, ALD2, ATP19, SOL3, BNA5, ACS1, ATP4, ADK1, PRM15, URA1, AMD1, AGC1, ATP7, NMA1, DAL1, IDP2,
ODC2, GUK1, LSC1, ACC1, CAB4, ATP16, YMR084W, SCS3, VHS3, RNR1, FBP1, FMN1, TIM11, EMI2, YHL012W, HNT2, MEU1, ADE17, ERG8, YBR242W, ATP8, RNR3, ATP1, ALD4, DAS2,
ATP5, PGM2, VMA2, TKL2, NNR1, YMR085W, ATP2, ATP3, ADE16, CPA1, PAN5, FUR1, NMA2, OLI1, FAA4, IDP1, GLK1, ERR2, FAA3, SEC53, RPE1, ISN1, HFA1, ADE4, ALD6,
ATP17, CAB1, PNP1, SAM4, PRS1, KRE5, POF1, NPT1, HAM1, CDC21, PFK1, UTR1, YMR315W, ATP6, BNA4, ZWF1, PDB1, IMD4, ERR1, SOL1, GPM2, HIS3, XPT1, URA5, IMD2,
MCO10, PHO8, SNZ2, PYK2, FCY1, URA8, ADE1, URA4, BNA6, PMI40, HIS2, TAL1, IMD3, IMD1, ATP18, ENO1, HIS7, APT2, PDE1, FBA1, MDE1, PRS4, HIS4, ADK2, URA3,
QRI1, ERR3, FAD1, SIR2, UGP1, MTD1, ATP15, PRS3, FMS1, GND2, NCA3, GND1, TPI1, CDC8, QNS1, ADE8, ADE13, POS5, NRK1, URH1, CDC48, FAA1, RNR2, DDP1, RNR4,
TDH3, TDH1, PRS5, NQM1, LSC2, APA1, HPT1, CAB5, PAN6, VMA1, GFA1, CIT1, SMN1, ATP20, GRS1, ADE6, ODC1, SDT1, PHM8, STD1, YAR075W, SAH1, CAB3, GNA1, YND1,
NNR2, PSA1, PGM1, IDP3, HMG2, POA1, OSM1, URK1, ERG12, GUT2, APT1, HXK2, MRI1, CDC19, ADE2, LPD1, LAT1, PCM1, ADE12, GUD1, HIS1, SAM1, BNA3, MET3, RAD53,
PDA1, URA10, MET6, BNA7, URC2, RKI1, URA2, GRS2, GUA1, BNA2, PRS2, SOL4, URA6, BNA1, AAH1, ACS2, CPD1, MVD1, ECM31, SRL4, CPA2, GPM1, PGK1, HIS5, NGK1,
YGK1, ATP14, HXK1, HIS6, NPY1, TES1, PNC1, SER1, SOL2, CAB2, YEF1, YSA1, YNK1, TKL1, PGI1, DCD1, GDA1, GPM3, PCD1, UTR4, ENO2, ADI1, ERG13, DUT1, PDX1
